Phenotype: hyperosmotic stress resistance: decreased (calcium dichloride)
Species: Saccharomyces cerevisiae S288C
Database: Saccharomyces Genome Database phenotype annotations
Parent terms: is a hyperosmotic stress resistance: decreased

Genes whose perturbation gives this phenotype (6):
- INP51 (phosphoinositide 5-phosphatase INP51): null, classical genetics, growth impaired PMID:9438131
- INP53 (phosphatidylinositol-3-/phosphoinositide 5-phosphatase INP53): null, classical genetics, growth impaired PMID:9438131
- FEN2 (Fen2p): null, classical genetics, sensitive at both low and high density PMID:15020461
- ALG9 (dolichyl-P-Man:Man(6)GlcNAc(2)-PP-dolichol alpha-1,2-mannosyltransferase): null, classical genetics, sensitive at low but not high density PMID:15020461
- THR4 (threonine synthase THR4): null, classical genetics, sensitive at both low and high density PMID:15020461
- SLT2 (mitogen-activated serine/threonine-protein kinase SLT2): conditional, classical genetics, permissive temperature, sensitive at low but not high density PMID:15020461
